protection from non-homologous end joining at telomere
Bos taurus, Gene Ontology annotations

A process that prevents non-homologous end joining at telomere, thereby ensuring that telomeres do not fuse.

Identifier: GO:0031848
Synonyms: protection from NHEJ-mediated telomere fusion
Parent terms: is a telomere maintenance in response to DNA damage; part of telomere capping
Aspect: biological process
Evidence codes: IBA biological aspect of ancestor; IEA electronic annotation; ISS sequence or structural similarity

Genes annotated directly (4):
- DCLRE1B (DNA cross-link repair 1B): involved in, IEA
- NBN (nibrin): involved in, IEA
- TERF2 (telomeric repeat binding factor 2): involved in, IEA; IBA
- TERF2IP (TERF2 interacting protein): involved in, IBA

Shown not to apply (1):
- TERF2IP : involved in, ISS
